epidermolysis bullosa
Mus musculus, Alliance of Genome Resources disease annotations

A vesiculobullous skin disease that is characterized by formation of blisters with only minor skin trauma, which can cause widespread wounds, dehydration, electrolyte abnormalities, and severe infection, frequently develops_from mutations in connective tissue elements, including genes encoding keratin, collagen, and laminin.

Identifier: DOID:2730
Synonyms: acantholysis bullosa
Parent terms: is a vesiculobullous skin disease; is a Skin Abnormalities; is a Genetic Skin Diseases
Child terms with annotated genes: Kindler syndrome (3); junctional epidermolysis bullosa (7); epidermolysis bullosa simplex (8); epidermolysis bullosa dystrophica (5)
Evidence codes: IEA electronic annotation

Associated genes (1):
- Dsp (desmoplakin): implicated via orthology, IEA based on DSP (Hsa)

Further genes annotated to more specific terms (23):
Cd151, Col17a1, Col7a1, Dst, Exph5, Fermt1, Fermt2, Fermt3, Grip1, Igfbp3, Itga3, Itga6, Itgb4, Klhl24, Krt14, Krt5, Lama3, Lamb3, Lamc2, Mmp1a, Mmp1b, Mmp9, Plec
